Organism: Rattus norvegicus
Source: miEAA, GO Annotations indirect mature

microRNAs (10):
- rno-miR-133a-3p
- rno-miR-133b-3p
- rno-miR-192-5p
- rno-miR-24-3p
- rno-miR-26b-5p
- rno-miR-290
- rno-miR-30c-5p
- rno-miR-375-3p
- rno-miR-378a-3p
- rno-miR-543-5p

microRNA set: sarcoplasmic reticulum (GO:0016529)
